Organism: Caenorhabditis elegans
Source: Gene Ontology annotations
Aspect: biological process
Evidence codes: IEA electronic annotation

Genes annotated directly (1):
- arv-1 (Protein ARV): involved in, IEA

GO term: regulation of plasma membrane sterol distribution
Any process that modulates the proportions or spatial arrangement of sterols in the plasma membrane.
Identifier: GO:0097036
Parent terms: is a plasma membrane organization; is a regulation of membrane lipid distribution
